regulation of protein autoubiquitination
Homo sapiens, Gene Ontology annotations

Any process that modulates the frequency, rate or extent of protein autoubiquitination.

Identifier: GO:1902498
Synonyms: regulation of protein auto-ubiquitination; regulation of protein auto-ubiquitinylation; regulation of protein autoubiquitinylation; regulation of protein self-ubiquitination; regulation of protein self-ubiquitinylation
Parent terms: is a regulation of protein ubiquitination
Regulates: regulates protein autoubiquitination
Child terms with annotated genes: positive regulation of protein autoubiquitination (3); negative regulation of protein autoubiquitination (2)
Aspect: biological process
Evidence codes: IDA direct assay

Genes annotated directly (1):
- SASH1 (SAM and SH3 domain containing 1): acts upstream of or within, IDA PMID:23776175

Further genes annotated to more specific terms (5):
RBX1, MTA1, LRRK2, TAF1, MARCHF7
